# PC(18:3(6Z,9Z,12Z)/18:2(9Z,12Z))

Organism: Homo sapiens
Source: Harmonizome dataset HMDB Metabolites of Enzymes
Set type: metabolite
Association: protein-metabolite associations by manual literature curation
Measurement: association by literature curation

Genes (77):
- ABCB4 (ATP binding cassette subfamily B member 4)
- APOA5 (apolipoprotein A5)
- ARFGAP1 (ARF GTPase activating protein 1)
- ATP10A (ATPase phospholipid transporting 10A (putative))
- ATP10B (ATPase phospholipid transporting 10B (putative))
- ATP10D (ATPase phospholipid transporting 10D (putative))
- ATP11A (ATPase phospholipid transporting 11A)
- ATP11B (ATPase phospholipid transporting 11B (putative))
- ATP11C (ATPase phospholipid transporting 11C (ATP11C blood group))
- ATP8A1 (ATPase phospholipid transporting 8A1)
- ATP8A2 (ATPase phospholipid transporting 8A2)
- ATP8B1 (ATPase phospholipid transporting 8B1)
- ATP8B2 (ATPase phospholipid transporting 8B2)
- ATP8B3 (ATPase phospholipid transporting 8B3)
- ATP8B4 (ATPase phospholipid transporting 8B4 (putative))
- ATP9A (ATPase phospholipid transporting 9A)
- BDH1 (3-hydroxybutyrate dehydrogenase 1)
- CEPT1 (choline/ethanolamine phosphotransferase 1)
- CHKA (choline kinase alpha)
- CHPT1 (choline phosphotransferase 1)
- CLC (Charcot-Leyden crystal galectin)
- LCAT (lecithin-cholesterol acyltransferase)
- LPCAT1 (lysophosphatidylcholine acyltransferase 1)
- LPCAT2 (lysophosphatidylcholine acyltransferase 2)
- LPCAT3 (lysophosphatidylcholine acyltransferase 3)
- LRAT (lecithin retinol acyltransferase)
- LYPLA1 (lysophospholipase 1)
- LYPLA2 (lysophospholipase 2)
- MOGAT2 (monoacylglycerol O-acyltransferase 2)
- PCTP (phosphatidylcholine transfer protein)
- PCYT1A (phosphate cytidylyltransferase 1A, choline)
- PCYT1B (phosphate cytidylyltransferase 1B, choline)
- PEBP1 (phosphatidylethanolamine binding protein 1)
- PEBP4 (phosphatidylethanolamine binding protein 4)
- PEMT (phosphatidylethanolamine N-methyltransferase)
- PITPNA (phosphatidylinositol transfer protein alpha)
- PITPNB (phosphatidylinositol transfer protein beta)
- PITPNM1 (phosphatidylinositol transfer protein membrane associated 1)
- PITPNM2 (phosphatidylinositol transfer protein membrane associated 2)
- PITPNM3 (PITPNM family member 3)
- PLA2G10 (phospholipase A2 group X)
- PLA2G12A (phospholipase A2 group XIIA)
- PLA2G12B (phospholipase A2 group XIIB)
- PLA2G15 (phospholipase A2 group XV)
- PLA2G1B (phospholipase A2 group IB)
- PLA2G2A (phospholipase A2 group IIA)
- PLA2G2C (phospholipase A2 group IIC)
- PLA2G2D (phospholipase A2 group IID)
- PLA2G2E (phospholipase A2 group IIE)
- PLA2G2F (phospholipase A2 group IIF)
- PLA2G3 (phospholipase A2 group III)
- PLA2G4A (phospholipase A2 group IVA)
- PLA2G4B (phospholipase A2 group IVB)
- PLA2G4C (phospholipase A2 group IVC)
- PLA2G4D (phospholipase A2 group IVD)
- PLA2G4E (phospholipase A2 group IVE)
- PLA2G4F (phospholipase A2 group IVF)
- PLA2G5 (phospholipase A2 group V)
- PLA2G6 (phospholipase A2 group VI)
- PLB1 (phospholipase B1)
- PLCD3 (phospholipase C delta 3)
- PLD1 (phospholipase D1)
- PLD2 (phospholipase D2)
- PLD3 (phospholipase D family member 3)
- PLD4 (phospholipase D family member 4)
- PLD6 (phospholipase D family member 6)
- PLSCR1 (phospholipid scramblase 1)
- PLSCR2 (phospholipid scramblase 2)
- PLSCR3 (phospholipid scramblase 3)
- PLSCR4 (phospholipid scramblase 4)
- PLSCR5 (phospholipid scramblase family member 5)
- PLTP (phospholipid transfer protein)
- PNPLA6 (patatin like domain 6, lysophospholipase)
- PTDSS1 (phosphatidylserine synthase 1)
- SCGB1A1 (secretoglobin family 1A member 1)
- SGMS1 (sphingomyelin synthase 1)
- SGMS2 (sphingomyelin synthase 2)

Link: http://www.hmdb.ca/metabolites/HMDB08171
